Organism: Bos taurus
Source: Gene Ontology annotations
Aspect: molecular function
Evidence codes: IBA biological aspect of ancestor; IEA electronic annotation; ISS sequence or structural similarity

Genes annotated directly (3):
- HNRNPA2B1 (heterogeneous nuclear ribonucleoprotein A2/B1): enables, ISS
- YTHDF1 (YTH N6-methyladenosine RNA binding protein F1): enables, IBA; IEA
- YTHDF2 (YTH N6-methyladenosine RNA binding protein F2): enables, ISS; IBA; IEA

Genes annotated directly: enables, IEA (7):
IGF2BP3, YTHDC2, YTHDC1, RBM33, YTHDF3, FMR1, PRRC2A

GO term: N6-methyladenosine-containing RNA reader activity
A protein adaptor that recognizes and binds an RNA molecule modified by N6-methyladenosine (m6A), a modification present at internal sites of mRNAs and some non-coding RNAs.
Identifier: GO:1990247
Parent terms: is a protein-RNA adaptor activity
